Organism: Homo sapiens
Source: ChEA3 tissue library, cervix
Content: genes co-expressed with the factor in samples of this tissue

Co-expressed genes (300):
SLAIN2 LVRN TMTC2 UBE2E1 MRAP2 PHC1P1 MTPN NACAD MEX3C NECTIN3 BBS9 SV2A ARHGAP35 HOXB9 TRPC1 GPRC5B SYCP2L RBMS1 ZNF664 RAI14 UBQLN1 UBE2H C22orf23 NUCKS1 CHODL
RAB15 ZC4H2 RP11-266L9.6 ZNF134 HDHD2 RBFOX2 TM6SF2 SMAD4 ZFP69 AC006987.4 C6orf89 GLI3 RANBP9 CLIC6 AKAP11 FKBP9 HIPK2 DTX3 G3BP2 FADS2 AC069368.3 NFIX CBX1 SCRN1 LAPTM4A
DYRK3 RPS6KA2 ZNF112 COPG2 PDE1C ARL15 CDV3 KIF13A DPYSL3 ZNF184 DAMA-236L13.20 LLNLR-285B5.1 COX7A1 DYNLL2 MINDY4 COLEC10 CLIP4 SH3D19 AMMECR1LP1 LL0XNC01-131B10.2 RPS20P33 BAZ1B GNB1 AXIN2 RP11-91P24.3
AIDA RP11-82K18.2 ETV1 FBXO10 GPRASP2 LRP11 PBX2 TNKS2 ST8SIA3 PRUNE2 MYOCD ZBTB38 FBXO30 IKZF4 TAF5L NBPF2P PIP5K1A ANKRD50 RGP1 MED1 CTD-3088G3.4 RP11-62J1.3 RAP2A TOMM20 DZIP1
RP11-12A20.11 RNF146 ZNF827 NHSL1 DRC11 PIGCP1 PRKAR1A RHBDL3 MAP2K4P1 RP11-309L24.6 ADAMTS3 CTTNBP2 H1-1 C1orf21 KLF3 TCF20 ATP8B2 RP11-427P5.3 AC010878.3 ZMYND11 DUX4 RP11-20I20.1 AURKC B4GALNT1 COG6
ADAM23 RP11-512F24.1 SEC24D HGSNAT DDI2 CTC-493P15.2 GABRB2 KRT17P7 RP11-240B13.2 RP11-65E22.2 SERBP1P4 SPRING1 B3GNT9 CAB39P1 HEBP2 C1orf198 DNAJB5 AC013410.2 OCLM MEX3A GABRQ TGFB1I1 IGSF10 DYRK1A SLC2A12
INSRR DADB-127H9.10 AK5 KAT14 ZNF491 MAP4K4 CFH KIRREL1 RP11-302M6.4 RP4-592A1.2 TNPO3 KCTD7 RP11-927P21.12 RPEL1 AC010132.11 ACTR2 AIG1P1 COX7A2P1 ADAMTS6 GNA12 MIPEPP1 IGKV1OR2-108 AC013410.1 SAYSD1 WFDC12
RBMS1P1 RPS3P2 RCBTB1 EIF4HP1 NOP9 COX5BP2 RP3-497J21.1 RP13-685P2.7 C1orf146 HSFX2 SELENOV RP11-731C17.1 LCA5 GTF2IP9 TTC23L CH17-296N19.1 PRPS1P2 AADACL3 TPM4 RP11-460B17.1 AC005351.1 SNRPGP3 COX6CP10 RP11-382D8.3 DRP2
ZFYVE9 MTCYBP14 GTF3AP1 AC079741.2 RP11-478C1.8 MROH5 MTND4LP9 ADD1 SGCB GOPC RAC1P7 SGCE GORASP2 RLIMP2 PAICSP1 RP3-406A7.5 RP11-726G23.12 COX6B1P5 RP11-927P21.6 ZNF29P PHF5AP1 PLCXD3 UNC5D RP11-667M19.5 AC016909.2
RP4-581O6.1 RP11-574M7.1 MAPKAP1 SH3RF1 RP11-9M16.3 NUTM2HP CBLN3 MORF4L1P1 RP4-612C19.2 HDAC1P2 SEC14L1P1 FABP5P15 ATP5MFP6 MYL6P2 ATP5MC1P6 FSTL4 H3P26 MYO16 SLC9D1 RP11-692E14.1 AC013286.1 RP11-764I5.1 RP3-407E4.3 PHB1P2 MAP1B
BANF1P1 RP11-797H7.1 AC131056.6 SNX18P7 MTATP6P24 ZSCAN5DP RPS15AP10 RP11-624D20.1 RP11-268I9.1 HNRNPUL2 SEPTIN7P1 MYBPH TMEM72 RP11-81B10.2 ANP32CP RP5-1073F15.1 DESI2 RCVRN DPRXP3 TCAF1 DMRTC1B MRPL35P1 CTD-2339M3.1 RP11-356O22.4 RP11-57B24.2
CAMK1D RP11-46A10.6 KRT8P4 RP11-662B19.1 RP11-629O1.3 ABLIM3 RP11-457I16.4 RP11-109M19.4 AC013461.1 PEG10 RAD23B HDLBP RP5-874C20.7 RAP1AP ADSS2 AC005488.11 TPM3P1 GGT8P OR7E117P RP11-17P16.2 ANKIB1 WAC RAB23 ARR3 FNBP1L

Transcription factor: VEZF1 (vascular endothelial zinc finger 1)
